GO term: regulation of establishment of cell polarity
Species: Sus scrofa
Database: Gene Ontology annotations
Description: Any process that modulates the frequency, rate or extent of establishment of cell polarity.
Identifier: GO:2000114
Synonyms: regulation of cell polarization
Parent terms: is a regulation of establishment or maintenance of cell polarity
Regulates: regulates establishment of cell polarity
Child terms with annotated genes: regulation of establishment of T cell polarity (3)
Aspect: biological process
Evidence codes: IBA biological aspect of ancestor; IEA electronic annotation; ISS sequence or structural similarity

Genes annotated directly (4):
- RACK1 (receptor for activated C kinase 1): involved in, ISS
- CDH5 (cadherin 5): involved in, ISS
- KRIT1 (KRIT1 ankyrin repeat containing): involved in, IBA; IEA
- PLEKHG3 (pleckstrin homology and RhoGEF domain containing G3): involved in, IBA; IEA

Genes annotated directly: involved in, IEA (4):
- ARFGEF1 (ADP ribosylation factor guanine nucleotide exchange factor 1)
- KANK1 (KN motif and ankyrin repeat domains 1)
- KIF20B (kinesin family member 20B)
- SHTN1 (shootin 1)

Further genes annotated to more specific terms (3):
- ABL1 (ABL proto-oncogene 1, non-receptor tyrosine kinase)
- DOCK8 (dedicator of cytokinesis 8)
- FLOT2 (flotillin 2)
